Organism: Mus musculus
Source: Enrichr library Allen Brain Atlas
Set type: genes expressed above or below the brain average in a brain structure
Resource: http://www.brain-map.org/

Up-regulated or higher (301):
Aatk, Abca2, Ache, Ccr10, Adamts13, Adss1, Agr3, Agrp, Agtr2, Agxt2, Akr1b10, Aldh1a1, Aldh1l1, Ambp, Ampd2, Amtn, Ankrd34b, Anxa10, Apoc4, Apoh, Armcx6, Asl, Atp8b1, Atp8b3, Atpaf1,
Atpsckmt, Awat2, B3galt5, Bbs4, Bend6, Bnc2, Bud23, C11ORF94, C1ORF233, C1ql2, C6ORF201, C9orf72, C9ORF9, Cacna2d2, Carmil3, Ccdc157, Ccdc89, Cct8, Cd83, Cdc7, Cdh23, Cdhr2, Cep43, Cetn1, Chaf1b,
Chat, Chrm2, Chrnb3, Clcn6, Cldn11, Clgn, Clptm1l, Clrn3, Cmtm5, Col11a1, Commd9, Coxfa4l2, Cpa5, Crebl2, Cryab, Crybb2, Crygd, Cubn, Cxcl2, Cygb, Ddc, Dip2a, Dlec1, Dlx4, Dnai1,
Dnai7, Dnpep, Drd2, E2f2, Eaf1, Efnb1, Elavl2, Eml2, En1, Entpd1, Epha10, Ephb1, Ergic2, Erp27, Exd1, Fah, Fam135a, Fam169a, Fign, Fnta, Fyttd1, G0s2, Gad2, Gatm, Gch1,
Gimap6, Gjc3, Gjd3, Glra1, Gltpd2, Glul, Gorab, Gpat3, Gpr101, Gpr139, Gpr183, Gpr20, Gpr37, Gpsm1, Gsdme, Gucy2c, Haus4, Hcn2, Hcrtr1, Hjurp, Hnrnpr, Htr2c, Ibsp, Icmt, Ifrd2,
Igsf6, Il1rl1, Il33, Invs, Ipo11, Irx1, Irx2, Itgad, Kcnd3, Kcnj2, Kcnk5, Kcnk9, Klhl1, Lbh, Lgi3, Lhx4, Limk1, Lipa, Lix1, Llgl1, Lmln, Lmo1, LOC100506944, Lrrc61, Lrrcc1,
Ltbp3, Maged2, Map2k6, Map3k13, Map4k2, Ebf3, Mastl, Mboat1, Med1, Mmp27, Mobp, Mos, Mog, Mpl, Mrpl19, Msc, Mag, Mtbp, Mtrr, Nbr1, Ncapg, Ndufab1, Ndufb5, Nfkbib, Nipal2,
Nkain4, Nmrk2, Nova1, Npas1, Npff, Npm3, Nsfl1c, Nsmaf, Ntn1, Nup42, Ocm, Opalin, Optn, Or4b1, Or4c3, Or4k5, Or52h1, Otp, Pacs2, Pafah1b3, Paip2b, Pax5, Pbx3, Pcca, Pcdhb16,
Pcdhb3, Pcnp, Pdilt, Pglyrp1, Phb1, Phldb1, Pigl, Pign, Pigt, Plcxd3, Pld2, Plekhg3, Plekhh1, Plp1, Plxna1, Plxnb3, Pms1, Pnkd, Ppara, Ppl, Ppp2r3a, Prkra, Psat1, Ptgds, Ptger2,
Ptpn11, Pttg1, Qdpr, Rab17, Rab34, Rab44, Ranbp6, Rbpjl, Rcan3, Rhag, Rinl, Rnd1, Rnf170, Rpl12, Rpp30, Rrm2, Rtkn2, S100a9, Scgb3a2, Sec24a, Sgpp2, Shd, Slc10a2, Slc10a4, Slc12a2,
Slc13a1, Slc17a8, Slc18a2, Slc18a3, Slc22a15, Slc30a9, Slc37a2, Slc39a14, Slc4a9, Slc5a7, Slc6a3, Slc6a4, Slc7a13, Slfnl1, Sntb2, Sntg2, Sox10, Spg7, Spin4, Spsb2, Syngr2, Syt2, Tbkbp1, Tcerg1, Th,
Tifa, Tmem154, Tprg1, Tsc22d3, Tspan2, Ttyh2, Tubb4a, Ube2i, Ube2u, Ube2v2, Ubqln2, Ugdh, Unc5b, Vash2, Vav1, Vegfb, Vma12, Vmo1, Vps33b, Wnt6, Xpnpep2, Ywhaz, Zfp14, ZNF267, ZNF384,
ZNF420

Down-regulated or lower (300):
Ddx3y, Mier2, F10, Stxbp2, P2ry1, Dusp23, Krt28, Zic1, Nlrp5, Ccnb2, Hoxd13, Cinp, Acap3, Fgfbp3, Myocd, Il2rb, Inhbc, Cd163, Rnf20, Matn2, Gabrd, Trp73, Tctn2, Mkrn1, Jpt2,
C8ORF82, Hivep3, C12ORF66, Lrp10, Cpne2, Fjx1, Psen2, Slc26a2, Nadk, Prlhr, Socs6, Lipn, Zcchc3, Strc, Kctd21, Cdh26, Ca3, Morn3, Ptprr, Ticam1, Retn, Csrnp2, Foxo1, Larp1, UGT2B10,
Itih5, Nras, Hbp1, Tmprss7, Mageb1, Qrfp, Pcsk4, Actn4, Mcm4, Alkbh8, Stk32b, Scn10a, Cct6b, Tiam2, Izumo1, Marveld2, Slc7a7, Plscr4, Trib2, Mixl1, Mettl6, Cd320, Nr3c1, Dnajc16, Cib4,
Pnrc2, Axin2, Fyb2, Vegfd, Scnn1a, Dnmt3l, Mybpc2, Blvrb, Vps54, Prss58, Kiss1, Ccr4, Gabra2, Slc46a1, Lrp5, Fbxo6, Sec24d, Fgf2, Egfr, Psmb10, Gpr45, Alpk1, Fndc3b, Slco2b1, Tmem88,
PCDHGB3, Faim, Pdlim5, Prf1, Fgf8, Tbl1x, Nol4, Noxo1, Ccdc60, Vkorc1, Slc17a3, Rgn, Plbd1, Mcm6, Brpf3, Rtn4rl1, Il17re, Dmrta1, Hdc, Themis, Taf12, Irf5, Krt31, Pnmt, Cflar,
Crip1, Ttl, Calhm5, Cd300lb, Pwp1, Exoc3l2, Ppwd1, Rem2, Fgf17, OR8H1, Zbtb35, Foxs1, Ccdc86, Scml4, SULT1C3, Plek, P2ry6, Adamts8, Spaca1, Islr2, Dpyd, Cd37, Ankdd1b, Pkhd1, Jmjd8,
Myl12b, Reln, Pglyrp3, Dennd10, Dars2, Sp110, Muc13, Slc35f4, Grm2, Sycp2, Itga8, Hnrnpf, Myh3, Nsmce1, Pcif1, Hrh2, Nuak1, Surf4, Ctsz, Tekt3, Hoxb3, Plaur, Spmip8, Nuf2, Id3,
Rfx2, Bcl7c, Csrp2, Adi1, Prkab1, Hrh1, Nxnl2, Alkbh1, Sack1e, Ca13, Sec31b, Nalcn, Dhx33, Fbxo17, Mzf1, Prdx6, Vrk2, Pkd1l3, Bsx, Rnf138, Ccdc38, Nr2c2ap, Cldn10, Col6a6, Rhcg,
Orc5, Tspan33, Prr14, Cyp2u1, C6ORF15, Rdh5, Cdc25c, Pou2f1, P2rx2, Tgfb1i1, Snai2, Lad1, Gcnt1, Arid5a, Slc4a11, TAS2R41, C8ORF37, Mpig6b, Alpi, Ctdsp1, Ampd1, Efcab7, Eif4ebp2, Adamts18, Abhd2,
Adamts15, Sowaha, Cenpi, Egfl6, Adm, Polq, Dscam, G2e3, Ubxn6, Or9q1, Or51a7, Krt32, Ly96, Iqcf5, Sema3a, C17ORF50, Pcdhgb2, Cpb2, Acvr1c, Kdm6a, Mrgprx2, ZNF729, Zbtb22, Nppc, Tecta,
C6ORF211, Srpx, Rag1, Klhl15, SAA2-SAA4, Mgam, Foxc1, Chrna1, Tbck, Krcc1, Socs3, Apex2, Uhrf2, Fam162b, Slc22a13, Psmd8, Tex28, Txndc2, Nab2, Ramp1, Prelid2, Slc35d2, Ythdc1, Ska1, Higd1c,
Rbp1, Saxo2, Wfdc9, Zpbp, Dzip1l, Ddah2, Serp1, Camk1g, Cst11, Polr2g, Ap4m1, Prss41, Isx, Tmlhe, C1ORF74, Syce1, C19ORF25, S100a6, Krtcap2, Ahsg, Gemin4, Kcnmb1, Npbwr1, CLCA4, Stk4

Set: reticular formation of basal m2
